Organism: Drosophila melanogaster
Source: Alliance of Genome Resources curated wild-type expression

Genes expressed here (3):
- Gr28a (Gustatory receptor 28a): (third instar larval stage, in situ reporter) PMID:29367405
- Gr89a (Gustatory receptor 89a): (third instar larval stage, in situ reporter) PMID:29367405
- pdm3 (pou domain motif 3): (third instar larval stage, immunohistochemistry) PMID:29367405; (third instar larval stage, in situ reporter) PMID:29367405

Structure: abdominal 1 ventral multidendritic neuron v'td2
Ventral multidendritic neuron v'td2 with its soma located in segment A1. It projects in the subesophageal zone (Qian et al., 2018).
Identifier: FBbt:00002582
Parent terms: is a larval abdominal 1 neuron; is a larval abdominal ventral multidendritic neuron v'td2
